Organism: Rattus norvegicus
Source: miRecords validated targets

Validated targets (2):
- Zeb2 (zinc finger E-box binding homeobox 2): PMID 19167416
- Zeb1 (zinc finger E-box binding homeobox 1): PMID 19167416

microRNA: rno-miR-429
